# FEMOXETINE

Organism: Homo sapiens
Source: Probes & Drugs

Targets (17):
- ADRA1A (adrenoceptor alpha 1A): biochemical pActivity 6.19
- ADRA2A (adrenoceptor alpha 2A): biochemical pActivity 5.71
- ARRB2 (arrestin beta 2): biochemical pActivity 5.72
- CHRM1 (cholinergic receptor muscarinic 1): biochemical pActivity 7.04
- CHRM2 (cholinergic receptor muscarinic 2): biochemical pActivity 6.78
- CHRM3 (cholinergic receptor muscarinic 3): biochemical pActivity 6.66
- CHRM4 (cholinergic receptor muscarinic 4): biochemical pActivity 6.33
- CHRM5 (cholinergic receptor muscarinic 5): biochemical pActivity 6.4
- DRD2 (dopamine receptor D2): biochemical pActivity 6.23
- HRH1 (histamine receptor H1): biochemical pActivity 5.38
- HTR1A (5-hydroxytryptamine receptor 1A): biochemical pActivity 5.64
- HTR1B (5-hydroxytryptamine receptor 1B): biochemical pActivity 5.03
- HTR2A (5-hydroxytryptamine receptor 2A): biochemical pActivity 6.39
- HTR2C (5-hydroxytryptamine receptor 2C): biochemical pActivity 6.89
- SLC6A2 (solute carrier family 6 member 2): biochemical pActivity 6.12
- SLC6A3 (solute carrier family 6 member 3): biochemical pActivity 5.69
- SLC6A4 (solute carrier family 6 member 4): biochemical pActivity 7.96
